Organism: Bos taurus
Source: Gene Ontology annotations
Aspect: biological process
Evidence codes: IEA electronic annotation

Genes annotated directly: involved in, IEA (4):
- CMAS (cytidine monophosphate N-acetylneuraminic acid synthetase)
- NANS
- SLC35A1 (solute carrier family 35 member A1)
- ST6GAL1 (ST6 beta-galactoside alpha-2,6-sialyltransferase 1)

Further genes annotated to more specific terms (6):
AMDHD2, GNPDA1, GNPDA2, NAGK, NPL, RENBP

GO term: N-acetylneuraminate metabolic process
The chemical reactions and pathways involving N-acetylneuraminate, the anion of 5-(acetylamino)-3,5-dideoxy-D-glycero-D-galacto-non-3-ulosonic acid.
Identifier: GO:0006054
Synonyms: N-acetylneuraminate metabolism
Parent terms: is a amino sugar metabolic process; is a carboxylic acid metabolic process
Child terms with annotated genes: N-acetylneuraminate catabolic process (6)
